Organism: Homo sapiens
Source: Enrichr library PFOCR Pathways 2023
Set type: genes read from a pathway figure of a published paper
Resource: https://pfocr.wikipathways.org/

Genes (9):
- RIPK1 (receptor interacting serine/threonine kinase 1)
- XIAP (X-linked inhibitor of apoptosis)
- TRAF2 (TNF receptor associated factor 2)
- NLK (nemo like kinase)
- TRAF3 (TNF receptor associated factor 3)
- FADD (Fas associated via death domain)
- RIPK3 (receptor interacting serine/threonine kinase 3)
- RELB (RELB proto-oncogene, NF-kB subunit)
- TRADD (TNFRSF1A associated via death domain)

Gene set: PMC7140716 F2
Study: PMC7140716
